Organism: Homo sapiens
Source: Human Phenotype Ontology gene annotations

Genes with this phenotype in their diseases (94):
- APC (APC regulator of Wnt signaling pathway): Cenani-Lenz syndrome (ORPHA:3258, occasional)
- CDC45 (cell division cycle 45): Ear-patella-short stature syndrome (ORPHA:2554, frequent)
- CDC6 (cell division cycle 6): Ear-patella-short stature syndrome (ORPHA:2554, frequent)
- CDON (cell adhesion associated, oncogene regulated): Septopreoptic holoprosencephaly (ORPHA:280195, frequent)
- CDT1 (chromatin licensing and DNA replication factor 1): Ear-patella-short stature syndrome (ORPHA:2554, frequent)
- CEP120 (centrosomal protein 120): Jeune syndrome (ORPHA:474, very frequent)
- CHD7 (chromodomain helicase DNA binding protein 7): CHARGE syndrome (ORPHA:138, occasional); CHARGE syndrome (OMIM:214800)
- CHRM3 (cholinergic receptor muscarinic 3): Prune belly syndrome (ORPHA:2970, frequent)
- CLCN7 (Cl-/H+ antiporter 7): Autosomal recessive malignant osteopetrosis (ORPHA:667, very frequent)
- COL11A1 (collagen type XI alpha 1 chain): Fibrochondrogenesis (ORPHA:2021, very frequent)
- COL11A2 (collagen type XI alpha 2 chain): Fibrochondrogenesis (ORPHA:2021, very frequent)
- CRIPTO (cripto, EGF-CFC family member): Septopreoptic holoprosencephaly (ORPHA:280195, frequent)
- CRTAP (cartilage associated protein): Cole-Carpenter syndrome (ORPHA:2050, very frequent)
- DACT1 (dishevelled binding antagonist of beta catenin 1): Townes-Brocks syndrome (ORPHA:857, occasional)
- DHCR7 (7-dehydrocholesterol reductase): Smith-Lemli-Opitz syndrome (ORPHA:818, occasional)
- DISP1 (dispatched RND transporter family member 1): Septopreoptic holoprosencephaly (ORPHA:280195, frequent)
- DLL1 (delta like canonical Notch ligand 1): Septopreoptic holoprosencephaly (ORPHA:280195, frequent)
- DLL3 (delta like canonical Notch ligand 3): Autosomal recessive spondylocostal dysostosis (ORPHA:2311, very frequent)
- DYNC2H1 (dynein cytoplasmic 2 heavy chain 1): Jeune syndrome (ORPHA:474, very frequent)
- DYNC2I1 (dynein 2 intermediate chain 1): Jeune syndrome (ORPHA:474, very frequent)
- DYNC2I2 (dynein 2 intermediate chain 2): Jeune syndrome (ORPHA:474, very frequent)
- DYNC2LI1 (dynein cytoplasmic 2 light intermediate chain 1): Jeune syndrome (ORPHA:474, very frequent)
- ESCO2 (establishment of sister chromatid cohesion N-acetyltransferase 2): Juberg-Hayward syndrome (ORPHA:2319, frequent)
- FERMT1 (FERM domain containing kindlin 1): Kindler epidermolysis bullosa (ORPHA:2908, occasional)
- FGF8 (fibroblast growth factor 8): Septopreoptic holoprosencephaly (ORPHA:280195, frequent)
- FLNA (filamin A): Otopalatodigital syndrome type 2 (ORPHA:90652, frequent); Melnick-Needles syndrome (ORPHA:2484, frequent)
- FOXH1 (forkhead box H1): Septopreoptic holoprosencephaly (ORPHA:280195, frequent)
- FRAS1 (Fraser extracellular matrix complex subunit 1): Fraser syndrome (ORPHA:2052, very rare)
- FREM2 (FRAS1 related extracellular matrix 2): Fraser syndrome (ORPHA:2052, very rare)
- GAS1 (growth arrest specific 1): Septopreoptic holoprosencephaly (ORPHA:280195, frequent)
- GDF3 (growth differentiation factor 3): Isolated Klippel-Feil syndrome (ORPHA:2345, frequent)
- GDF6 (growth differentiation factor 6): Klippel-Feil syndrome 1, autosomal dominant (OMIM:118100, occasional); Isolated Klippel-Feil syndrome (ORPHA:2345, frequent)
- GLE1 (GLE1 RNA export mediator): Lethal congenital contracture syndrome type 1 (ORPHA:1486, frequent)
- GLI2 (GLI family zinc finger 2): Septopreoptic holoprosencephaly (ORPHA:280195, frequent)
- GMNN (geminin DNA replication inhibitor): Ear-patella-short stature syndrome (ORPHA:2554, frequent)
- GPC3 (glypican 3): Simpson-Golabi-Behmel syndrome (ORPHA:373, very frequent)
- GPC4 (glypican 4): Simpson-Golabi-Behmel syndrome (ORPHA:373, very frequent)
- GPX4 (glutathione peroxidase 4): Spondylometaphyseal dysplasia, Sedaghatian type (ORPHA:93317, very frequent)
- GRIP1 (glutamate receptor interacting protein 1): Fraser syndrome (ORPHA:2052, very rare)
- HES7 (hes family bHLH transcription factor 7): Autosomal recessive spondylocostal dysostosis (ORPHA:2311, very frequent)
- HNF1B (HNF1 homeobox B): Mayer-Rokitansky-Küster-Hauser syndrome type 2 (ORPHA:2578, frequent)
- HOXD13 (homeobox D13): VACTERL/VATER association (ORPHA:887, occasional)
- HSPG2 (heparan sulfate proteoglycan 2): Schwartz-Jampel syndrome (ORPHA:800, occasional)
- IDUA (alpha-L-iduronidase): Hurler syndrome (ORPHA:93473, frequent)
- IFT140 (intraflagellar transport 140): Jeune syndrome (ORPHA:474, very frequent)
- IFT172 (intraflagellar transport 172): Jeune syndrome (ORPHA:474, very frequent)
- IFT80 (intraflagellar transport 80): Jeune syndrome (ORPHA:474, very frequent)
- IRF6 (interferon regulatory factor 6): Autosomal dominant popliteal pterygium syndrome (ORPHA:1300, frequent)
- JAG1 (jagged canonical Notch ligand 1): Alagille syndrome due to a JAG1 point mutation (OMIM:118450)
- KIAA0753 (KIAA0753): Jeune syndrome (ORPHA:474, very frequent)
- LFNG (LFNG O-fucosylpeptide 3-beta-N-acetylglucosaminyltransferase): Autosomal recessive spondylocostal dysostosis (ORPHA:2311, very frequent)
- LRP4 (LDL receptor related protein 4): Cenani-Lenz syndrome (ORPHA:3258, occasional)
- LRP5 (LDL receptor related protein 5): Endosteal hyperostosis, Worth type (ORPHA:2790, very frequent)
- MEOX1 (mesenchyme homeobox 1): Isolated Klippel-Feil syndrome (ORPHA:2345, frequent)
- MESP2 (mesoderm posterior bHLH transcription factor 2): Autosomal recessive spondylocostal dysostosis (ORPHA:2311, very frequent)
- NODAL (nodal growth differentiation factor): Septopreoptic holoprosencephaly (ORPHA:280195, frequent)
- OCRL (OCRL inositol polyphosphate-5-phosphatase): Oculocerebrorenal syndrome of Lowe (ORPHA:534, occasional)
- ORC1 (origin recognition complex subunit 1): Ear-patella-short stature syndrome (ORPHA:2554, frequent)
- ORC4 (origin recognition complex subunit 4): Ear-patella-short stature syndrome (ORPHA:2554, frequent)
- ORC6 (origin recognition complex subunit 6): Ear-patella-short stature syndrome (ORPHA:2554, frequent)
- OSTM1 (osteoclastogenesis associated transmembrane protein 1): Autosomal recessive malignant osteopetrosis (ORPHA:667, very frequent)
- P4HB (prolyl 4-hydroxylase subunit beta): Cole-Carpenter syndrome (ORPHA:2050, very frequent)
- POR (cytochrome p450 oxidoreductase): Congenital adrenal hyperplasia due to cytochrome P450 oxidoreductase deficiency (ORPHA:95699, occasional)
- PORCN (porcupine O-acyltransferase): Focal dermal hypoplasia (ORPHA:2092, occasional)
- PTCH1 (patched 1): Septopreoptic holoprosencephaly (ORPHA:280195, frequent); Gorlin syndrome (ORPHA:377, frequent); Monosomy 9q22.3 syndrome (ORPHA:77301, very frequent)
- PTCH2 (patched 2): Gorlin syndrome (ORPHA:377, frequent)
- RIPPLY2 (ripply transcriptional repressor 2): Autosomal recessive spondylocostal dysostosis (ORPHA:2311, very frequent)
- RMRP (RNA component of mitochondrial RNA processing endoribonuclease): Cartilage-hair hypoplasia (ORPHA:175, occasional)
- RSPO2 (R-spondin 2): Tetraamelia-multiple malformations syndrome (ORPHA:3301, frequent)
- RUNX2 (RUNX family transcription factor 2): Cleidocranial dysplasia (ORPHA:1452, frequent)
- SALL1 (spalt like transcription factor 1): Townes-Brocks syndrome (ORPHA:857, occasional)
- SEC24D (SEC24 homolog D, COPII component): Cole-Carpenter syndrome (ORPHA:2050, very frequent)
- SEMA3E (semaphorin 3E): CHARGE syndrome (ORPHA:138, occasional)
- SHH (sonic hedgehog signaling molecule): Septopreoptic holoprosencephaly (ORPHA:280195, frequent)
- SIX3 (SIX homeobox 3): Septopreoptic holoprosencephaly (ORPHA:280195, frequent)
- SLC26A2 (solute carrier family 26 member 2): Diastrophic dysplasia (ORPHA:628, very frequent); Achondrogenesis type 1B (ORPHA:93298, frequent)
- SMAD4 (SMAD family member 4): Myhre syndrome (ORPHA:2588, very frequent)
- SNX10 (sorting nexin 10): Autosomal recessive malignant osteopetrosis (ORPHA:667, very frequent)
- SOST (sclerostin): Craniodiaphyseal dysplasia (ORPHA:1513, very frequent)
- SP7 (Sp7 transcription factor): Craniodiaphyseal dysplasia (ORPHA:1513, very frequent)
- STIL (STIL centriolar assembly protein): Septopreoptic holoprosencephaly (ORPHA:280195, frequent)
- SUFU (SUFU negative regulator of hedgehog signaling): Gorlin syndrome (ORPHA:377, frequent)
- TBX4 (T-box transcription factor 4): Tetraamelia-multiple malformations syndrome (ORPHA:3301, frequent)
- TBX5 (T-box transcription factor 5): Holt-Oram syndrome (ORPHA:392, occasional)
- TBX6 (T-box transcription factor 6): Autosomal recessive spondylocostal dysostosis (ORPHA:2311, very frequent); Autosomal dominant spondylocostal dysostosis (ORPHA:1797, occasional)
- TCIRG1 (T cell immune regulator 1, ATPase H+ transporting V0 subunit a3): Autosomal recessive malignant osteopetrosis (ORPHA:667, very frequent)
- TGIF1 (TGFB induced factor homeobox 1): Septopreoptic holoprosencephaly (ORPHA:280195, frequent)
- TNFSF11 (TNF superfamily member 11): Autosomal recessive malignant osteopetrosis (ORPHA:667, very frequent)
- TRPV4 (transient receptor potential cation channel subfamily V member 4): Metatropic dysplasia (ORPHA:2635, very frequent)
- TTC21B (tetratricopeptide repeat domain 21B): Jeune syndrome (ORPHA:474, very frequent)
- WDR19 (WD repeat domain 19): Jeune syndrome (ORPHA:474, very frequent)
- WNT3 (Wnt family member 3): Tetraamelia-multiple malformations syndrome (ORPHA:3301, frequent)
- WNT4 (Wnt family member 4): Mayer-Rokitansky-Küster-Hauser syndrome type 2 (ORPHA:2578, frequent)
- ZIC2 (Zic family zinc finger 2): Septopreoptic holoprosencephaly (ORPHA:280195, frequent)

Further genes annotated to more specific terms (251):
WNK3 RECQL4 COL10A1 TMEM53 EXT2 HNRNPR SCN4A INPPL1 LMOD3 DONSON FAM111A IKBKG ATP6V1B2 SETBP1 C2CD3 COMP SCUBE3 PRKG2 WDR83OS DNMT3A PRDM16 B3GALT6 NKX3-2 PDGFRB CSPP1
DHCR24 MTMR14 LBR VANGL1 ABCC9 BGN SRP54 NEK1 VDR ANKRD11 PTH1R TGFBR1 WDR35 GATA6 KIAA0586 CTBP1 RBM8A SKI MUSK MMP13 KCNAB2 CTNS TAPT1 CEP152 CHD6
ADA PDPN ANK1 GLI3 PHEX DYNLT2B ARSL FLI1 DDR2 LETM1 NSDHL CHRND PAICS TRPV6 FUZ MAF NUP88 ATP7A ALPL SLC34A3 WNT7A SGSH ALG12 RPS19 ROR2
RERE DMRT2 CCN2 P3H1 DLK1 TFE3 BANF1 PCYT1A B4GAT1 TBCE TOR1A COL1A2 COL2A1 MYH3 SERPINH1 CHRNG EVC2 RTTN CREB3L1 MTX2 SOX2 PLOD1 SLC26A1 EBP KDM6B
AFF3 TRIP11 ODC1 NXN BRD4 B3GAT3 AKT1 KMT2A TOMM7 IHH IFT81 FOXF1 MAMLD1 NAGLU CASZ1 RTL1 WASHC5 AMER1 PAM16 HDAC6 WHCR CFAP410 FLNB SH2B1 GDF11
SCARF2 TMCO1 MEG3 GABRD NEK9 CHST3 SLC35D1 PUF60 EVC HGSNAT SLC34A1 USP18 LMNA SIX6 CYP27B1 VAC14 AIFM1 RNU12 SPEN GNPTAB BMPER LUZP1 KLHL40 SMO NOG
SRCAP BMP2 GNS PAX3 WNT1 RYR1 NALCN TENT5A CPAP FIG4 MATN3 CA2 CPLX1 VPS35L TBC1D24 ARSK SLC13A1 COL1A1 KLHL41 CYP2R1 PTPN11 PTDSS1 NIPBL DNAJC21 FGF4
CCDC8 FGFRL1 TBCK ATR RNU4ATAC RPS26 ALDH1A2 SON PPP3CA KCNJ8 PRKCZ MAN2B1 NFASC IFT122 SF3B2 ARSB FGFR3 UBE4B MAP3K7 INTU ACTB SNRPB CPLANE1 LMX1B IL1RN
COG1 NSD2 ADAMTS10 XYLT1 PRIM1 CUL7 EXOC6B DOT1L NEB MTM1 FBN1 DNM2 SOX9 SBDS CHRNA1 MMP23B ABCD4 RRAS2 OBSL1 KYNU PLCB3 SF3B4 GUSB GALNS EZH2
TNFRSF11A POLR3A UBA1 NELFA MYF6 BIN1 EXT1 IFT57 PPIB ZMPSTE24 GNPNAT1 CCDC22 MYF5 DDRGK1 ERMARD MGP LIFR LAMA5 FAAP100 PIGG DPYSL5 ACTA1 IFT43 DYM GLB1
EFL1

Phenotype: Abnormal rib morphology
An anomaly of the rib.
Identifier: HP:0000772
Synonyms: Abnormality of the ribs; Rib abnormalities; Rib anomalies
Parent terms: is a Abnormal rib cage morphology
Child terms with annotated genes: Thin ribs (54); Broad ribs (28); Cupped ribs (30); Horizontal ribs (17); Bifid ribs (18); Rib exostoses (4); Thickened ribs (7); Rib fusion (51); Flaring of rib cage (10); Abnormality of the costochondral junction (21); Supernumerary ribs (29); Anomalous rib insertion to vertebrae (1); Multiple rib fractures (11); Prominent floating ribs (1); Rib segmentation abnormalities (14); Coat hanger sign of ribs (4); Aplasia/Hypoplasia of the ribs (139); Undulate ribs (5); Abnormal rib ossification (9); Rib gap (2); Rib osteolysis (1); Calcification of ribs (2); Fractured rib (2); Rib spur (2)
